Organism: Saccharomyces cerevisiae S288C
Source: Gene Ontology annotations
Aspect: molecular function
Evidence codes: IBA biological aspect of ancestor; IDA direct assay; IEA electronic annotation; IPI physical interaction; NAS non-traceable author statement; TAS traceable author statement

Genes annotated directly (18):
- TEL2 (Tel2p): enables, IDA PMID:10525964; IBA
- XRS2 (Xrs2p): enables, IDA PMID:15721260
- RIF1 (DNA-binding protein RIF1): enables, IDA PMID:17656141
- YKU80 (ATP-dependent DNA helicase YKU80): enables, IDA PMID:17656141; IEA; IBA
- EST3 (telomerase subunit EST3): enables, IDA PMID:16884717; IEA
- MRE11 (MRX complex nuclease subunit): enables, IDA PMID:15721260; IDA PMID:16116037
- TBF1 (Tbf1p): enables, IDA PMID:20513435; IEA
- EST2 (telomerase reverse transcriptase): enables, IDA PMID:17656141
- TEL1 (DNA-binding protein kinase TEL1): enables, IDA PMID:17656141
- RAD50 (MRX complex DNA-binding subunit): enables, IDA PMID:15721260
- YKU70 (ATP-dependent DNA helicase YKU70): enables, IEA; IBA
- EST1 (Est1p): enables, IDA PMID:17656141; IBA
- PIF1 (DNA helicase PIF1): enables, IDA PMID:30068549
- RIF2 (Rif2p): enables, IDA PMID:17656141; IDA PMID:9710643
- NDJ1 (Ndj1p): enables, TAS PMID:12734403
- RAP1 (DNA-binding transcription factor RAP1): enables, IDA PMID:17656141; IDA PMID:2225074; IDA PMID:8510148; IBA
- STM1 (Stm1p): enables, IDA PMID:15044472
- HRQ1 (ATP-dependent 3'-5' DNA helicase): enables, IDA (part of regulation of telomere maintenance) PMID:24440721; IDA PMID:30068549

Genes annotated directly: enables, IBA (4):
- EBS1 (Ebs1p)
- ESL1 (Esl1p)
- ESL2 (Esl2p)
- RFA2 (Rfa2p)

Complexes and other annotated entities (2):
- Ku70:Ku80 complex: enables, NAS PMID:17351632
- Telosome complex: enables, IPI PMID:23746845

Further genes annotated to more specific terms (10):
SUA5, RFA1, IMP4, STN1, CDC13, TEN1, GBP2, DNA2, NSR1, NPL3

GO term: telomeric repeat DNA binding
Any molecular function by which a gene product interacts selectively and non-covalently with a telomeric DNA repeat sequence.
Identifier: GO:0042162
Synonyms: telomeric repeat binding
Parent terms: is a sequence-specific DNA binding
Child terms with annotated genes: double-stranded telomeric DNA binding (6); single-stranded telomeric DNA binding (11); telomeric G-quadruplex DNA binding (2)
